Organism: Rattus norvegicus
Source: miEAA, GO Annotations indirect mature

microRNAs (7):
- rno-miR-195-5p
- rno-miR-125a-5p
- rno-miR-125a-3p
- rno-miR-1-3p
- rno-miR-30a-5p
- rno-miR-17-5p
- rno-miR-455-5p

microRNA set: apolipoprotein binding (GO:0034185)
